Pathway: Alpha adrenergic receptor signaling pathway
Species: Mus musculus
Database: PANTHER Pathway, Enrichment Map gene sets
Identifier: P00002
Note: members projected from human orthologs

Genes (16):
- Adra1a (adrenergic receptor, alpha 1a)
- Adra1b (adrenergic receptor, alpha 1b)
- Adra2a (adrenergic receptor, alpha 2a)
- Adra2b (adrenergic receptor, alpha 2b)
- Adra2c (adrenergic receptor, alpha 2c)
- Gna11 (guanine nucleotide binding protein, alpha 11)
- Itpr1 (inositol 1,4,5-trisphosphate receptor 1)
- Plcb1 (phospholipase C, beta 1)
- Plcb2 (phospholipase C, beta 2)
- Plcb3 (phospholipase C, beta 3)
- Plcb4 (phospholipase C, beta 4)
- Plce1 (phospholipase C, epsilon 1)
- Prkca (protein kinase C, alpha)
- Prkcd (protein kinase C, delta)
- Prkce (protein kinase C, epsilon)
- Prkcg (protein kinase C, gamma)
